Organism: Danio rerio
Source: FishEnrichr library GO Cellular Component 2018
Set type: genes annotated to a Gene Ontology cellular component

Genes (9):
atp6v0d1, tcirg1b, atp6v0a2a, atp6v0a2b, atp6v0a1b, si:ch73-173p19, tcirg1a, atp6v0a1a, vma22

Set: proton-transporting V-type ATPase complex (GO:0033176)
